abnormal lymphopoiesis
Mus musculus, Mouse Genome Informatics, Mammalian Phenotype annotations of single-gene genotypes

atypical formation of lymphocytes and plasma cells from lymphoid stem cells which develop from the pluripotent hematopoietic stem cells in the bone marrow; lymphoid stem cells differentiate into T-lymphocytes; B-lymphocytes; plasma cells; or NK-cells (natural killer cells), depending on the organ or tissues to which they migrate

Identifier: MP:0002401
Synonyms: abnormal lymphocyte differentiation; lymphopoiesis abnormalities
Parent terms: is a abnormal lymphocyte morphology; is a abnormal leukopoiesis
Child terms with annotated genes: abnormal B cell differentiation (286); abnormal T cell differentiation (299); abnormal NK cell differentiation (15)
Further genes annotated only to more specific terms: 454

Genes whose perturbation gives this phenotype (46):
- Abl1 (Abl proto-oncogene 1, non-receptor tyrosine kinase): Abl1<m1>/Abl1<m1> PMID:19299624
- Arid5b (AT-rich interaction domain 5B): Arid5b<tm1Pjh>/Arid5b<tm1Pjh> PMID:11483573
- Asxl1 (ASXL transcriptional regulator 1): Asxl1<tm1Bc>/Asxl1<tm1Bc> PMID:19861679
- Btk (Bruton agammaglobulinemia tyrosine kinase): Btk<xid>/Btk<xid> PMID:3875649
- Cd28 (CD28 antigen): Cd28<tm1Jmg>/Cd28<tm1Jmg> PMID:16908623; Cd28<tm1Jmg>/Cd28<tm1Mak> PMID:16908623
- Cdk6 (cyclin dependent kinase 6): Cdk6<tm1Phin>/Cdk6<tm1Phin> PMID:19155308
- Crlf2 (cytokine receptor-like factor 2): Crlf2<tm1Wjl>/Crlf2<tm1Wjl> PMID:15263024
- Cxcr4 (C-X-C motif chemokine receptor 4): Cxcr4<tm1Yzo>/Cxcr4<tm1Yzo> PMID:9634238
- Esr2 (estrogen receptor 2 (beta)): Esr2<tm1Unc>/Esr2<tm1Unc> PMID:12740446
- Ets1 (Ets proto-oncogene 1, transcription factor): Ets1<tm1.1Dds>/Ets1<tm1.1Dds> PMID:17339335
- Fos (Fos proto-oncogene, AP-1 transcription factor subunit): Fos<tm1Pa>/Fos<tm1Pa> PMID:1423615
- Gadd45a (growth arrest and DNA-damage-inducible 45 alpha): Gadd45a<tm1Ajf>/Gadd45a<tm1Ajf> PMID:11970874
- Gfi1 (growth factor independent 1 transcription repressor): Gfi1<tm4Tmo>/Gfi1<tm4Tmo> PMID:16397623
- Glb1 (galactosidase, beta 1): Glb1<tm1Jmat>/Glb1<tm1Jmat> PMID:9337086
- Gm36723 (predicted gene, 36723): Gm36723<em1Flv>/Gm36723<em1Flv> PMID:28930659
- Ifngr1 (interferon gamma receptor 1): Ifngr1<tm1Agt>/Ifngr1<tm1Agt> PMID:18552211
- Igll1 (immunoglobulin lambda-like polypeptide 1): Igll1<tm1Cgn>/Igll1<tm1Cgn> PMID:1591779
- Ikzf1 (IKAROS family zinc finger 1): Ikzf1<plstc>/Ikzf1<plstc> PMID:12871645; Ikzf1<plstc>/Ikzf1<+> PMID:12871645; Ikzf1<tm2.1Smale>/Ikzf1<tm2.1Smale> PMID:24013668
- Il5ra (interleukin 5 receptor, alpha): Il5ra<tm1Ktk>/Il5ra<tm1Ktk> PMID:8630733
- Inpp5d (inositol polyphosphate-5-phosphatase D): Inpp5d<tm1Rkh>/Inpp5d<tm1Rkh> PMID:9620849
- Jak1 (Janus kinase 1): Jak1<tm1Rds>/Jak1<tm1Rds> PMID:9590172
- Jak3 (Janus kinase 3): Jak3<tm1Tks>/Jak3<tm1Tks> PMID:8777722; Jak3<bfy>/Jak3<bfy>
- Kmt2e (lysine (K)-specific methyltransferase 2E): Kmt2e<tm1.1Hjf>/Kmt2e<tm1.1Hjf> PMID:18952892
- Lat (linker for activation of T cells): Lat<tm2.1Mal>/Lat<tm2.1Mal> PMID:12970761; Lat<tm9Mal>/Lat<tm9Mal> PMID:23793062
- Lig4 (ligase IV, DNA, ATP-dependent): Lig4<tm1Fwa>/Lig4<tm1Fwa> PMID:9823897
- Lsp1 (lymphocyte specific 1): Lsp1<tm1Jejb>/Lsp1<tm1Jejb> PMID:10961883
- Lta (lymphotoxin A): Lta<tm1.1Sned>/Lta<tm1.1Sned> PMID:16705172
- Map3k14 (mitogen-activated protein kinase kinase kinase 14): Map3k14<aly>/Map3k14<aly> PMID:8299692
- Mir146 (microRNA 146): Mir146<tm1.1Bal>/Mir146<tm1.1Bal> PMID:20850013
- Nckap1l (NCK associated protein 1 like): Nckap1l<m1Iri>/Nckap1l<m1Iri> PMID:19015308
- Ncoa3 (nuclear receptor coactivator 3): Ncoa3<tm1Jxu>/Ncoa3<tm1Jxu> PMID:16675958
- Nqo2 (N-ribosyldihydronicotinamide quinone reductase 2): Nqo2<tm1Akj>/Nqo2<tm1Akj> PMID:12351651
- Pax5 (paired box 5): Pax5<tm1Mbu>/Pax5<tm1Mbu> PMID:9042861; Pax5<tm1Mbu>/Pax5<tm1Mbu> PMID:8001127
- Polg (polymerase (DNA directed), gamma): Polg<tm1Prol>/Polg<tm1Prol> PMID:19734452
- Ptprc (protein tyrosine phosphatase receptor type C): Ptprc<tm1Holm>/Ptprc<tm1Holm> PMID:8666928
- Rag1 (recombination activating 1): Rag1<tm1(cre)Thr>/Rag1<tm1(cre)Thr> PMID:14645513; Rag1<tm1Jsek>/Rag1<tm1Jsek> PMID:19126872
- Rag2 (recombination activating gene 2): Rag2<tm1.1Mss>/Rag2<tm1.1Mss> PMID:12433370
- Sgpl1 (sphingosine phosphate lyase 1): Sgpl1<Gt(OST58278)Lex>/Sgpl1<Gt(OST58278)Lex> PMID:19119317
- Sirt6 (sirtuin 6): Sirt6<tm1Fwa>/Sirt6<tm1Fwa> PMID:16439206
- Slc19a1 (solute carrier family 19 (folate transporter), member 1): Slc19a1<tm1Gold>/Slc19a1<tm1Gold> PMID:11266438
- Slx4 (SLX4 structure-specific endonuclease subunit): Slx4<tm1a(EUCOMM)Wtsi>/Slx4<tm1a(EUCOMM)Wtsi> PMID:21240276
- Tcf3 (transcription factor 3): Tcf3<tm2Cmu>/Tcf3<tm2Cmu> PMID:16365147
- Tdp2 (tyrosyl-DNA phosphodiesterase 2): Tdp2<tm1.1Huy>/Tdp2<tm1.1Huy> PMID:23505375
- Tle4 (transducin-like enhancer of split 4): Tle4<tm1.2Dasw>/Tle4<tm1.2Dasw> PMID:25153823
- Wipf1 (WAS/WASL interacting protein family, member 1): Wipf1<tm1Geha>/Wipf1<tm1Geha> PMID:17086554
- Zbtb7a (zinc finger and BTB domain containing 7a): Zbtb7a<tm1Ppp>/Zbtb7a<tm1Ppp> PMID:17495164
